Relations of Homo sapiens NLGN1 in MSigDB transcription factor motif sets, through Pathway Commons

NLGN1 has its expression controlled by CRX; HNF1A; MAZ.